nuclear protein quality control by the ubiquitin-proteasome system
Saccharomyces cerevisiae S288C, Gene Ontology annotations

A protein quality control pathway that results in the breakdown of misfolded, damaged or unassembled proteins via a mechanism in which the proteins are ubiquitinated, and then targeted to nuclear proteasomes for degradation.

Identifier: GO:0071630
Synonyms: nucleus-associated proteasomal ubiquitin-dependent protein breakdown; nucleus-associated proteasomal ubiquitin-dependent protein catabolism; nucleus-associated proteasomal ubiquitin-dependent protein degradation; ubiquitin-dependent catabolism of misfolded proteins by nucleus-associated proteasome
Parent terms: is a protein quality control for misfolded or incompletely synthesized proteins; is a proteasome-mediated ubiquitin-dependent protein catabolic process; part of cellular response to misfolded protein
Aspect: biological process
Evidence codes: IBA biological aspect of ancestor; IEA electronic annotation; IMP mutant phenotype

Genes annotated directly (6):
- CDC48 (AAA family ATPase CDC48): involved in, IMP PMID:22718752; IEA
- SAN1 (ubiquitin-protein ligase SAN1): involved in, IMP PMID:20080635
- SIS1 (type II HSP40 co-chaperone SIS1): involved in, IMP PMID:23791384
- SMY2 (Smy2p): involved in, IMP (part of regulation of transcription by RNA polymerase II) PMID:36288698
- STS1 (Sts1p): involved in, IMP PMID:21075847; IEA; IBA
- VMS1 (Vms1p): involved in, IMP PMID:22718752
